Organism: Homo sapiens
Source: miEAA, NPInter mature

microRNAs (7):
- hsa-miR-146a-3p
- hsa-miR-146b-5p
- hsa-miR-299-3p
- hsa-miR-338-3p
- hsa-miR-342-3p
- hsa-miR-371a-3p
- hsa-miR-7153-5p

microRNA set: NONHSAG053226
